IVD
Homo sapiens, miEAA, miRTarBase mature

microRNAs (38):
- hsa-let-7a-5p
- hsa-let-7e-5p
- hsa-miR-1208
- hsa-miR-1228-3p
- hsa-miR-124-3p
- hsa-miR-125a-3p
- hsa-miR-203b-3p
- hsa-miR-3147
- hsa-miR-3663-5p
- hsa-miR-378a-5p
- hsa-miR-3934-5p
- hsa-miR-4425
- hsa-miR-4438
- hsa-miR-450b-3p
- hsa-miR-4635
- hsa-miR-4680-5p
- hsa-miR-4755-3p
- hsa-miR-484
- hsa-miR-503-5p
- hsa-miR-5089-5p
- hsa-miR-5702
- hsa-miR-6131
- hsa-miR-619-5p
- hsa-miR-640
- hsa-miR-6504-3p
- hsa-miR-6513-5p
- hsa-miR-6728-5p
- hsa-miR-6747-3p
- hsa-miR-6760-3p
- hsa-miR-6787-3p
- hsa-miR-6790-3p
- hsa-miR-6821-3p
- hsa-miR-6889-3p
- hsa-miR-7151-3p
- hsa-miR-7158-3p
- hsa-miR-764
- hsa-miR-769-3p
- hsa-miR-937-5p
